Organism: Mus musculus
Source: Mouse Genome Informatics, Mammalian Phenotype annotations of single-gene genotypes

Genes whose perturbation gives this phenotype (10):
- Cbfb (core binding factor beta): Cbfb<tm2Itan>/Cbfb<tm2Itan> PMID:21178013
- Ccl21a (C-C motif chemokine ligand 21 (serine)): plt/plt PMID:9022021
- Ctnnb1 (catenin beta 1): Ctnnb1<tm1(Nfkbia)Rsu>/Ctnnb1<+> PMID:11585809
- Dck (deoxycytidine kinase): Dck<tm1.1Radu>/Dck<tm1.1Radu> PMID:20080663
- Dsg4 (desmoglein 4): Dsg4<lah-J>/Dsg4<lah-J> PMID:10839719
- Ikzf1 (IKAROS family zinc finger 1): Ikzf1<tm2.1Smale>/Ikzf1<tm2.1Smale> PMID:24013668
- Nfkb2 (nuclear factor of kappa light polypeptide gene enhancer in B cells 2, p49/p100): Nfkb2<xdr>/Nfkb2<xdr> PMID:12391023; Nfkb2<Lym1>/Nfkb2<Lym1> PMID:18025196
- Peli1 (pellino 1): Peli1<tm1.1Arte>/Peli1<tm1.1Arte> PMID:22902624
- Sharpin (SHANK-associated RH domain interacting protein): Sharpin<cpdm>/Sharpin<cpdm> PMID:10201907
- Tcirg1 (T cell, immune regulator 1, ATPase, H+ transporting, lysosomal V0 protein A3): Tcirg1<tm1Utku>/Tcirg1<tm1Utku> PMID:15294947

Further genes annotated to more specific terms (38):
- Gpr132 (G protein-coupled receptor 132)
- Ltbr (lymphotoxin B receptor)
- Hr (Hr, lysine demethylase and nuclear receptor corepressor)
- Prkch (protein kinase C, eta)
- Lta (lymphotoxin A)
- Gt(ROSA)26Sor (gene trap ROSA 26, Philippe Soriano)
- Top3b (topoisomerase (DNA) III beta)
- Cdkn1a (cyclin dependent kinase inhibitor 1A)
- Rorc (RAR-related orphan receptor gamma)
- Rag2 (recombination activating gene 2)
- Rag1 (recombination activating 1)
- Pip (prolactin induced protein)
- Plcd1 (phospholipase C, delta 1)
- Ciita (class II transactivator)
- Tbxa2r (thromboxane A2 receptor)
- Sell (selectin, lymphocyte)
- Il7 (interleukin 7)
- Tnf (tumor necrosis factor)
- Tnfsf11 (tumor necrosis factor (ligand) superfamily, member 11)
- Tox (thymocyte selection-associated high mobility group box)
- Ptger1 (prostaglandin E receptor 1 (subtype EP1))
- Mmd (monocyte to macrophage differentiation-associated)
- Nos2 (nitric oxide synthase 2, inducible)
- Atp2b4 (ATPase, Ca++ transporting, plasma membrane 4)
- Cxcr5 (C-X-C motif chemokine receptor 5)
- Traf3ip2 (TRAF3 interacting protein 2)
- Rab13 (RAB13, member RAS oncogene family)
- Cxcr2 (C-X-C motif chemokine receptor 2)
- Cebpb (CCAAT/enhancer binding protein beta)
- Il6st (interleukin 6 signal transducer)
- Map3k14 (mitogen-activated protein kinase kinase kinase 14)
- C9orf72 (C9orf72, member of C9orf72-SMCR8 complex)
- Runx1 (runt related transcription factor 1)
- Nfkb1 (nuclear factor of kappa light polypeptide gene enhancer in B cells 1, p105)
- Irf2 (interferon regulatory factor 2)
- Polb (polymerase (DNA directed), beta)
- Cxcl13 (C-X-C motif chemokine ligand 13)
- Ltb (lymphotoxin B)

Phenotype: abnormal peripheral lymph node morphology
any structural anomaly of the lymph nodes located outside the thoracic and abdominal cavities, such as the submandibular, prescapular, axillary, inguinal and popliteal lymph nodes
Identifier: MP:0008463
Synonyms: abnormal external lymph node morphology
Parent terms: is a abnormal lymph node morphology
Child terms with annotated genes: abnormal axillary lymph node morphology (17); abnormal cervical lymph node morphology (20); abnormal popliteal lymph node morphology (11); abnormal inguinal lymph node morphology (25); abnormal brachial lymph node morphology (9); absent peripheral lymph nodes (6); abnormal submandibular lymph node morphology (5)
